Organism: Drosophila melanogaster
Source: FlyBase phenotype annotations (phenotypic class, or the anatomical structure affected)

Genes whose perturbation gives this phenotype (19):
- Vrp1 (Verprolin 1): Vrp1<D30> PMID:21098115; Vrp1<S1946> PMID:21098115
- Hem (HEM-protein): Hem<J4-48> PMID:21098115
- tin (tinman): tin<45> PMID:8101173; tin<346> PMID:8101173
- sns (sticks and stones): sns<23> PMID:11744371; sns<s660> (embryonic stage) PMID:19270174; sns<XB3> (embryonic stage) PMID:19270174; 1 more
- lmd (lame duck): lmd<1> (embryonic stage) PMID:19270174
- pcs (parcas): pcs<gs> PMID:16987509
- bsd (back seat driver): bsd<1> PMID:35140224
- vnd (ventral nervous system defective): vnd<6> PMID:10597291
- Delta (delta): Delta<B2> PMID:14757637
- N (Notch): N<XK11> (ectopic) PMID:10859168; N<55e11> PMID:14757637
- htl (heartless): htl<AB42> PMID:10597291
- Alk (Anaplastic lymphoma kinase): Alk<1> (embryonic stage) PMID:14523447; Alk<mili> PMID:14757637; Alk<bap3.PL> (ectopic) PMID:14523446
- Mef2 (Myocyte enhancer factor 2): Mef2<P544> (embryonic stage) PMID:8893020; Mef2<22-21> (embryonic stage) PMID:8893020; Mef2<22-21> PMID:10359699
- sim (single-minded): sim<2> PMID:10597291
- mbc (myoblast city): mbc<D11.2> (embryonic stage) PMID:19270174
- betaTub85D (beta-Tubulin at 85D): βTub85D<n> PMID:19253394
- Rac2 (Rac2): Rac2<Δ> (increased number) PMID:14550529
- jeb (jelly belly): jeb<k05644> PMID:14523447; jeb<-c1> PMID:14523446; jeb<weli> PMID:14757637
- ttk (tramtrack): ttk<D2-50> PMID:24961800

Further genes annotated to more specific terms (3):
Apc2, hh, wg

Phenotype: muscle founder cell
A mononucleate cell of the embryo that determines the properties of a myofiber. It arises by asymmetric division of a muscle progenitor and does not proliferate further. There is one founder cell for each embryonic/larval somatic or visceral muscle. At the beginning of the fusion process, it fuses with one fusion competent cell. Additional fusion events follow, with other fusion competent cells being recruited by the founder cell.
Identifier: FBbt:00005084
Synonyms: FC
Parent terms: is a embryonic myoblast
Child terms with annotated genes: abdominal ventral acute muscle 1 founder cell (3); abdominal ventral acute muscle 2 founder cell (3); abdominal ventral acute muscle 3 founder cell (3); abdominal lateral oblique muscle 1 founder cell (3); abdominal ventral transverse muscle 1 founder cell (3)
